RNA5S1 (Homo sapiens): relations recorded in curated interaction databases

RNA5S1 interacts with TRIM25 (BioGRID) [PMID 29117863].